Organism: Rattus norvegicus
Source: Alliance of Genome Resources disease annotations
Evidence codes: IEA electronic annotation

Associated genes (1):
- Slc37a4 (solute carrier family 37 member 4): implicated via orthology, IEA based on SLC37A4 (Hsa)

Disease: congenital disorder of glycosylation type IIw
A congenital disorder of glycosylation type II that is characterized by liver dysfunction, coagulation deficiencies, and profound abnormalities in N-glycosylation of serum specific proteins and that has material basis in heterozygous mutation in the G6PT1 gene (SLC37A4), which encodes glucose-6-phosphate translocase, on chromosome 11q23.
Identifier: DOID:0051051
Synonyms: CDG2W
Parent terms: is a congenital disorder of glycosylation type II; is a autosomal dominant disease
